Organism: Homo sapiens
Source: Harmonizome dataset HMDB Metabolites of Enzymes
Set type: metabolite
Association: protein-metabolite associations by manual literature curation
Measurement: association by literature curation

Genes (59):
- CD1A (CD1a molecule)
- PIGQ (phosphatidylinositol glycan anchor biosynthesis class Q)
- NPC2 (NPC intracellular cholesterol transporter 2)
- PLEKHA8 (pleckstrin homology domain containing A8)
- GBGT1 (globoside alpha-1,3-N-acetylgalactosaminyltransferase 1 (FORS blood group))
- PIGM (phosphatidylinositol glycan anchor biosynthesis class M)
- ASAH2B (N-acylsphingosine amidohydrolase 2B)
- PIGG (phosphatidylinositol glycan anchor biosynthesis class G (EMM blood group))
- PIGZ (phosphatidylinositol glycan anchor biosynthesis class Z (Gwada blood group))
- ENPP7 (ectonucleotide pyrophosphatase/phosphodiesterase 7)
- PIGT (phosphatidylinositol glycan anchor biosynthesis class T)
- CERS1 (ceramide synthase 1)
- ABCA7 (ATP binding cassette subfamily A member 7)
- PIGB (phosphatidylinositol glycan anchor biosynthesis class B)
- PIGN (phosphatidylinositol glycan anchor biosynthesis class N)
- CD1C (CD1c molecule)
- CPTP (ceramide-1-phosphate transfer protein)
- CD1B (CD1b molecule)
- ASAH1 (N-acylsphingosine amidohydrolase 1)
- CD1E (CD1e molecule)
- CERT1 (ceramide transporter 1)
- SMPD1 (sphingomyelin phosphodiesterase 1)
- CD1D (CD1d molecule)
- PIGC (phosphatidylinositol glycan anchor biosynthesis class C)
- PRKAA1 (protein kinase AMP-activated catalytic subunit alpha 1)
- GLTP (glycolipid transfer protein)
- PIGA (phosphatidylinositol glycan anchor biosynthesis class A)
- GLTPD2 (glycolipid transfer protein domain containing 2)
- ACER1 (alkaline ceramidase 1)
- SMPD3 (sphingomyelin phosphodiesterase 3)
- ASAH2 (N-acylsphingosine amidohydrolase 2)
- SMPD4 (sphingomyelin phosphodiesterase 4)
- KLRB1 (killer cell lectin like receptor B1)
- ACER2 (alkaline ceramidase 2)
- GM2A (ganglioside GM2 activator)
- PIGL (phosphatidylinositol glycan anchor biosynthesis class L)
- LBP (lipopolysaccharide binding protein)
- GPAA1 (glycosylphosphatidylinositol anchor attachment 1)
- PIGO (phosphatidylinositol glycan anchor biosynthesis class O)
- PIGS (phosphatidylinositol glycan anchor biosynthesis class S)
- UGCG (UDP-glucose ceramide glucosyltransferase)
- PIGK (phosphatidylinositol glycan anchor biosynthesis class K)
- PIGY (phosphatidylinositol glycan anchor biosynthesis class Y)
- GBA1 (glucosylceramidase beta 1)
- PIGV (phosphatidylinositol glycan anchor biosynthesis class V)
- B4GALT6 (beta-1,4-galactosyltransferase 6)
- B3GNT5 (UDP-GlcNAc:betaGal beta-1,3-N-acetylglucosaminyltransferase 5)
- PIGP (phosphatidylinositol glycan anchor biosynthesis class P)
- GALC (galactosylceramidase)
- PIGW (phosphatidylinositol glycan anchor biosynthesis class W)
- PIGX (phosphatidylinositol glycan anchor biosynthesis class X)
- PIGF (phosphatidylinositol glycan anchor biosynthesis class F)
- GBA2 (glucosylceramidase beta 2)
- B3GALT5 (beta-1,3-galactosyltransferase 5)
- PIGU (phosphatidylinositol glycan anchor biosynthesis class U)
- SMPD2 (sphingomyelin phosphodiesterase 2)
- PLEKHA8P1 (pleckstrin homology domain containing A8 pseudogene 1)
- CERS5 (ceramide synthase 5)
- PIGH (phosphatidylinositol glycan anchor biosynthesis class H)

Gene list: Glucosylceramide (d18:1/24:0)
Link: http://www.hmdb.ca/metabolites/HMDB04978
